Compound: HESPERADIN
Species: Homo sapiens
Database: Probes & Drugs

Targets (20):
- AURKA (aurora kinase A): biochemical pActivity 7.96
- AURKB (aurora kinase B): inhibitor; biochemical pActivity 6.6; cellular pActivity 6.6
- AURKB-A: biochemical pActivity 8.52
- BRSK2 (BR serine/threonine kinase 2): biochemical pActivity 7.04
- FES (FES proto-oncogene, tyrosine kinase): biochemical pActivity 6.83
- HT1: biochemical pActivity 5.87
- LMGT2: biochemical pActivity 5.95
- LTK (leukocyte receptor tyrosine kinase): biochemical pActivity 7.28
- MELK (maternal embryonic leucine zipper kinase): biochemical pActivity 6.65; cellular pActivity 6.65
- PAK2 (p21 (RAC1) activated kinase 2): biochemical pActivity 4.85
- PRKAA1 (protein kinase AMP-activated catalytic subunit alpha 1): biochemical pActivity 7.72
- PTK2 (protein tyrosine kinase 2): biochemical pActivity 7.48
- PTK2B (protein tyrosine kinase 2 beta): biochemical pActivity 8.0
- ROS1 (ROS proto-oncogene 1, receptor tyrosine kinase): biochemical pActivity 7.11
- RPS6KA4 (ribosomal protein S6 kinase A4): biochemical pActivity 7.03
- RPS6KA5 (ribosomal protein S6 kinase A5): biochemical pActivity 7.51
- SLC2A1 (solute carrier family 2 member 1): biochemical pActivity 5.84
- STK24 (serine/threonine kinase 24): biochemical pActivity 8.0
- STK26 (serine/threonine kinase 26): biochemical pActivity 8.22
- TYK2 (tyrosine kinase 2): biochemical pActivity 7.12
